Set: FLI1_ENCODE
Species: Homo sapiens
Database: Enrichr library ENCODE and ChEA Consensus TFs from ChIP-X
Set type: target genes near binding peaks of a transcription factor in ChIP experiments

Genes (650):
RPL27A, ATP6V1A, SNUPN, ATP6V1G2, P2RX1, TFB2M, TMEM33, CEBPZ, WDFY2, CCDC77, KLHL20, ZNF688, GFM2, EIF3G, RFC3, HERC2, GLE1, C8orf82, CHORDC1, TBP, CINP, GMCL1, FKBP2, LAPTM5, PIK3R2,
UBE4A, FYRD1, GANC, PWP2, CSTF3, WDR73, BACC1, CRLF2, WDR5, GLRX5, PSMB1, IPO4, SDE2, GPATCH2L, LETM2, CLASRP, GRK4, CMTM6, POLD3, LRRC24, WDR27, SDF2, TMEM60, DDX56, TINF2,
GSTCD, ELP5, NSRP1, GPALPP1, ATP8B2, GDAP2, AP5Z1, FARSA, MTMR4, EIF3C, CFAP210, DYNC2I2, CNST, CFL1, COA6, CSNK1G1, COPA, UNC13D, PPME1, CAPRIN2, ZNF622, F2RL3, ZNF655, CFAP119, PPID,
PSMB4, RPS21, ARPC5L, TUT7, EMP3, ZC3H18, PHF23, PPAN, PET100, DTYMK, CHID1, SNU13, NOP14, AEN, PDCD10, HPF1, OXNAD1, RPL41, PSMA6, STK16, PPP1R11, METTL23, AAAS, TRA2B, NDUFV1,
HMG20A, SUB1, POFUT2, USP36, TRIP4, DNAJC2, CDC45, MICB, LSM2, C6orf89, CENPU, MFAP1, ABCC10, CWC25, NEDD1, PRDX5, JMJD6, GLYCTK, MED7, PTRHD1, CLCN2, OVCA2, LNPEP, RPS3, AMD1,
GNL2, ORC1, PSMD2, SRP19, TRMT112, THOC5, RRP12, SRA1, RPL15, MTHFR, FEM1A, COX5B, PRKAG1, METTL6, EMG1, SNRNP200, CNOT10, NOAZFP, UQCRH, ODAD4, SF3B6, PPIF, MRPL52, RWDD4, DAPK3,
PEX6, COA5, SUPT6H, TBCE, COX17, ACTR6, ITPA, WDR3, RAB24, SMNDC1, XRCC4, EIF2S1, TMUB2, ARL6IP1, ORMDL1, SAXO2, CTDNEP1, TAF12, SRSF5, CHERP, RPL38, ZCCHC9, MIMS1, TMEM208, UBAC2,
NDUFS8, MYL12A, RRAGA, CIAO2A, PPP2R1A, TMEM143, NCKAP1, WDR89, EFL1, ZNF512, ASB1, ZNF384, TSEN34, MCL1, FASTKD4, KLHL28, POMP, NUP54, FERMT3, SLU7, TAF7, ADPRM, RPS27, TMEM203, ATP5F1C,
ETFRF1, MOSPD3, NCSTN, COX10, ARPC2, PIGC, CCAR2, CDK13, PRPF19, IFNAR1, AURKAIP1, C1orf74, RTF2, MRPS35, IER2, UQCC4, NUP107, KATNA1, CHMP5, KAT7, DHX34, SMC6, PPCDC, UBXN1, MRPS27,
MED15, C2CD3, CBFA2T3, TPM4, UGGT1, NME1, MON1B, FUBP3, UNC50, PRPF6, NVL, TATDN1, RNMT, AMN1, SERPINI1, PPP1R10, DCTN5, HEMK2, LDHA, AGGF1, ARPC4, LAMTOR1, RNF20, DMWD, C6orf120,
ATP13A1, DERL1, NDOR1, ZSCAN21, NOC3L, AP2B1, DGUOK, IPO8, SNORD35A, PALB2, KLHL6, COPS7A, TTC1, DDX46, SCARNA13, ATAD2, EIF3I, TECPR2, SCO1, SEC61G, ORC5, RPL6, PIGF, SNRPC, PYM1,
CENPO, NT5C3A, SCRIB, CRIPT, TMEM230, C16orf54, ABHD18, SRFBP1, BBIP1, TRAF7, RSL1D1, ADAM17, CLCN6, RER1, MCM3, TXN2, CD276, PAIP2, ZBTB45, KTI12, TMEM126A, TIMM29, RPL34, SNRPB, RARS1,
DNAJB9, PIGM, PF4, NFKBIL1, DDX24, CAP1, NAPG, ACBD5, MPZ, TAF1C, SIRT6, YIPF2, UFSP1, INTS12, SNORD72, HIF1AN, RBM7, KIN, PSMD13, SEC61A1, PPIH, BBS4, ING1, CLTC, PEAK1,
FAM32A, ARHGAP1, SLC9A8, ARMC7, GLB1L, CDK7, RRN3, ISCA1, NR1H2, PI4K2A, RPS13, TSSC4, EXOC3, FBXL6, TADA3, XAB2, KHDC4, SNHG10, THAP6, WDR37, ARMC9, SIN3A, ELAC2, HJURP, PEF1,
FEN1, TGOLN2, BABAM2, LRTOMT, ARCN1, RPS14, AP1S2, NUDT21, MED18, MPC2, CACYBP, HSPA14, OGFOD1, NDUFAF7, ABHD13, RPS7, SLX9, MED20, YIPF4, TRMT10C, TRAPPC11, CD244, SELENOK, FLAD1, PSMC2,
SFSWAP, SLC25A38, RHOT2, CHCHD5, TUT1, PMS1, ASB6, RRS1, MAD2L1, VPS33B, TOR1B, RPL37, HSPA4, RPSA, ITGA2B, ALKBH3, THUMPD3, LYL1, TSR3, SIRT3, ZBTB9, MAPK14, TMEM167A, ZNF865, GNAI3,
GP1BA, RHBDD1, DDX21, ZNF143, ARIH2, DOHH, WDR24, UFD1, SHOC2, BCL7B, CASP8AP2, PSMC3IP, AP1M1, IPPK, BARD1, EBNA1BP2, PTCD2, RRP15, LRRC41, ZNF408, PPM1G, C5orf34, RRP8, USP8, TBPL1,
UBN2, LSM4, BTF3, NSUN5, EPN1, ECM1, TMEM38A, CPEB4, CFAP96, NAA35, UFSP2, RFX3, CENPH, SNORD35B, LTN1, RNF40, SEC23IP, AMD1P2, BAG1, UBLCP1, MIR423, GTF2H3, MARS1, PRRG2, PSME3IP1,
MTPN, CFAP57, ZSCAN12, NGRN, DBNL, SEH1L, TSSK6, CDNF, TRAPPC3, WIPI2, IFT88, CCDC86, MRPL48, TOGARAM1, TMEM167B, ANKHD1, DPM2, FBXL9P, SNORD15A, PAK1IP1, CAGE1, SHQ1, NKIRAS1, ISY1, VTA1,
SSR2, VPS52, ATP6V1D, NOSIP, EIF2B1, NOP2, WRNIP1, ESPL1, CWC22, MORN1, RNASEK, SP2, COX7A2, NFX1, DDX10, RAB21, DHX38, KDM5A, GTPBP4, VPS11, STK4, EAF1, ZC3H10, NOLC1, SURF6,
NSUN4, RPS6, ZNHIT2, ATP5PF, VPS4B, GEN1, PPP1R35, PHB2, SNRPE, VPS26C, DUSP6, GRPEL2, PLK4, PRELID1, CHCHD2, FBXO38, DCAF6, LENG8, HHEX, RSL24D1, MBOAT7, CRNKL1, RSPRY1, RCHY1, EXOSC4,
RAD1, CENPW, B3GAT3, TXNDC11, SF3B2, BIN3, NSA2, CSTF2T, SYNGR4, SPTY2D1, PPP4C, SDHC, PSMD8, TMEM258, TFIP11, GALE, PECAM1, PUM3, PTGR2, TXNL4B, RPL27, CYB561A3, NAA50, ARPC3, RMDN1,
KIFC1, RPS11, NIP7, TRIM41, NOM1, SMIM7, TASP1, DDX18, BRIX1, ZFC3H1, SNORA3A, POLE4, CD2BP2, SF3B5, DPH3, RBKS, TMEM198B, UBA6, SRGN, CCNDBP1, ING4, LRRC8A, PRPF38A, BRPF1, USP19,
IL12RB1, SLC12A6, THG1L, PRKAB1, MRPS18B, NUFIP1, RAB11A, FBXW7, CCP110, TREML2, NDUFA13, PHTF2, STARD4, INCENP, EIF4EBP2, NDUFB9, GAR1, ASXL2, TIMMDC1, DNAJC14, RAB6A, ZNF513, NIPBL, TBC1D22A, ATG16L1,
LIG4, CYB5R3, FLT3LG, TRAIP, RAPGEF6, PHOSPHO2, FAF2, RBPMS2, RPLP1, NECAP2, PNKP, NRGN, BBS10, MDN1, UBE2J2, COG8, RPS18, CDK11B, SYS1, RIOK1, THAP2, CCDC9, RPS19, C11orf71, GNPTG,
BYSL, DDX39B, TMEM138, STRAP, EXOC1, GABPA, NOL10, NSUN3, DHRS11, ERCC3, SLC52A2, DNAI7, ZNF175, ANKRD24, MFSD8, NOP53, MORC3, POLR2H, STK11IP, ZNF761, URM1, TMEM87A, TAX1BP1, MED17, TMEM234
